GOMF_MIRNA_INHIBITOR_ACTIVITY_VIA_BASE_PAIRING
Homo sapiens, MSigDB 2026.2.Hs, GO molecular function

miRNA inhibitor activity via base-pairing

Exact source: GO:0140869

Members (8):
- DNM3OS (DNM3 opposite strand/antisense RNA)
- HOTTIP (HOXA distal transcript antisense RNA)
- LINC-ROR (long independently transcribed non-coding RNA, regulator of reprogramming)
- NEAT1 (nuclear paraspeckle assembly transcript 1)
- OIP5-AS1 (OIP5 antisense RNA 1)
- PACERR (PTGS2 antisense NFKB1 complex-mediated expression regulator RNA)
- SMAD5-AS1 (SMAD5 antisense RNA 1)
- TUSC8 (tumor suppressor candidate 8)
